Gene set: hsa-miR-26b-5p
Species: Homo sapiens
Database: Harmonizome dataset MiRTarBase microRNA Targets
Link: http://mirtarbase.mbc.nctu.edu.tw/php/detail.php?mirtid=MIRT006307
Set type: microRNA
Association: target gene-microRNA associations from low-throughput or high-throughput microRNA targeting studies
Measurement: association by data aggregation

Genes (1634):
AAMDC, ABCA1, ABCA6, ABCB6, ABCD1, ABCD4, ABCF1, ABCG2, ABCG4, ACAA2, ACADM, ACADS, ACADSB, ACBD3, ACE2, ACOX2, ACSF2, ACTR5, ACTR8, ACVR1B, ADAM18, ADAM29, ADAM9, ADAMTS1, ADAMTS12,
ADAP2, ADARB1, ADGB, ADGRE5, ADGRG6, ADGRL2, ADI1, ADM, ADNP, ADPGK, ADRA2A, AEN, AFAP1, AGL, AGMAT, AGPAT3, AGT, AGTR1, AIFM1, AK4, AKAP5, AKT1, ALG3, ALG9, ALKBH4,
ALPI, ALPK3, ALX1, AMDHD2, ANAPC1, ANAPC13, ANKRD13C-DT, ANKRD36B, ANKRD36BP1, ANKRD40CL, ANKRD46, ANO2, ANXA1, ANXA3, ANXA5, ANXA8, ANXA8L1, AOX1, AP3M2, APBB2, APOF, APOO, ARAP2, ARFIP2, ARFRP1,
ARHGAP44, ARHGEF5, ARID3B, ARK2N, ARL17A, ARL4A, ARL4C, ARL5A, ARL8B, ARMC1, ARMC7, ARMC8, ARMCX2, ARNT2, ARPC5, ARRB1, ASF1B, ASNS, ASPM, ASPN, ASTN2, ASXL3, ATAD2B, ATAT1, ATF3,
ATP1A1, ATP1A3, ATP2A2, ATP5MJ, ATP6AP1, ATP6AP2, ATP6V0D1, ATP6V1A, ATP7B, ATXN2L, AUP1, B3GALT1, BABAM1, BACE1, BAG3, BAHD1, BATF, BATF3, BBLN, BCHE, BCL11B, BCL3, BCLAF1, BEND4, BGLAP,
BLNK, BLOC1S5, BLVRB, BMP2, BMP8B, BMPR2, BNC1, BNC2, BOLA2, BOLA2B, BORCS6, BRD3, BRD4, BRD8, BRDT, BRSK2, BTBD8, BTG1, BTG2, BTN3A3, BUD31, C11orf16, C1D, C1GALT1C1, C1orf216,
C1QB, C1QTNF1, C3, C5AR1, C6orf15, C8orf33, CA1, CA11, CA2, CA9, CAAP1, CAB39L, CACNA1S, CACNB2, CACNB4, CACNG3, CAD, CADM1, CAMK4, CAMKMT, CAPN9, CARD14, CARS2, CASD1, CASP3,
CASP4, CASP7, CASP8, CASP9, CASQ1, CATSPERB, CAV1, CAV2, CBLC, CBLL1, CBX6, CBY1, CCDC144A, CCDC15, CCDC170, CCDC181, CCDC25, CCDC28A, CCL2, CCL27, CCL7, CCN1, CCN6, CCNB1IP1, CCND1,
CCNDBP1, CCNE1, CCNI, CCNL2, CCR6, CCSER2, CCT7, CD248, CD28, CD36, CDC14B, CDC25B, CDC50A, CDC50B, CDCA3, CDH1, CDH5, CDH9, CDIPT, CDK14, CDK18, CDK19, CDK2, CDK2AP2, CDK5R1,
CDK6, CDKL2, CDKN2D, CELA3B, CEMIP2, CEMP1, CEND1, CENPQ, CEP83, CEP85, CERK, CES3, CFI, CH25H, CHD9, CHERP, CHM, CHMP3, CHMP6, CHMP7, CHORDC1, CHPF, CHST12, CHST15, CHST4,
CHST7, CIAO1, CIB1, CISH, CLEC2B, CLIC2, CLINT1, CLOCK, CLSTN1, CLSTN2, CLTA, CMC2, CMC4, CMKLR2, CMPK1, CMTM6, CNIH4, CNNM2, CNOT4, CNPY3, CNTFR, CNTLN, CNTRL, COA4, COASY,
COL15A1, COL4A2, COL4A4, COL4A5, COL5A1, COLEC12, COMMD3, COPZ2, COQ2, COQ9, COX7A2L, COX8A, CPA1, CPA4, CPB2, CPM, CPN2, CRADD, CREBZF, CREG1, CRELD1, CRIM1, CRIP2, CRLF1, CRTAM,
CRYAA, CRYGC, CRYL1, CRYZ, CSGALNACT2, CSN3, CSNK1G1, CSPG5, CST2, CST3, CTDNEP1, CTH, CTNS, CTSD, CTSV, CTSZ, CXADR, CXCL13, CXCL6, CXCL9, CXCR1, CXCR4, CXCR6, CXorf38, CYB561D2,
CYB5R4, CYBRD1, CYLC2, CYP11B2, CYP24A1, CYP27B1, CYP2D6, CYP2D7, CYP2F1, CYP4A11, CYP4A22, CYP4F11, CYP4F8, CYRIB, CYTH1, CYTH2, CYTIP, DAB2, DBNL, DCAF10, DCAF16, DCAF8, DCBLD2, DCHS2, DCSTAMP,
DCTD, DCTN3, DCTPP1, DCUN1D2, DDB2, DDX25, DDX3X, DDX6, DDX60, DEFA1, DEFA3, DEFB4A, DEFB4B, DELEC1, DERA, DERL1, DGAT1, DGKI, DGKZ, DHODH, DHRS11, DHX30, DHX35, DIABLO, DIS3,
DLGAP4, DMAC2, DMXL2, DNAJA2, DNAJA3, DNAJB4, DNAJC11, DNAJC12, DNAJC2, DNAJC6, DNAL4, DNMBP, DOCK10, DONSON, DPF3, DPM1, DPPA4, DPY19L1, DPYSL3, DRD3, DSC1, DSCC1, DTL, DTNB, DUSP1,
DUSP12, DUSP14, DUSP21, DUSP22, DUSP7, DUT, DVL3, DYNC2I1, DYNC2LI1, DYRK3, EAF2, EBNA1BP2, ECH1, ECPAS, ECT2, EDN2, EED, EEF1A1, EFNA2, EFNA4, EGR3, EI24, EIF1AX, EIF1AY, EIF2AK3,
EIF2B1, EIF4A1, EIF4A3, ELAPOR1, ELAVL2, ELAVL3, ELF4, ELOA2, ELOVL2, ELP1, EMC3, EMC6, EMC7, EMP3, EMSY, ENDOG, ENOSF1, ENOX1, ENTPD7, EP300, EPHA2, EPHX1, EPPIN, ERAP1, ERAP2,
ERBIN, ERC1, ERCC6L, ERCC8, ERI2, ETV4, EVI2A, EXOC6B, EXT2, F13B, F3, FADS2, FAF1, FAHD2A, FAHD2B, FAM107B, FAM114A2, FAM135A, FAM168B, FAM193A, FAM20B, FAM3A, FANCC, FARP1, FASLG,
FBLN5, FBXL6, FBXO11, FBXO24, FBXO28, FBXO3, FBXO5, FCGR1BP, FCN2, FDFT1, FDXR, FES, FGF23, FGF9, FGFR3, FGGY, FGL2, FHL5, FICD, FIG4, FKBP14, FKBP1B, FKBP2, FKBP9, FKBP9P1,
FKRP, FKTN, FMO3, FN1, FNDC3B, FOLH1, FOLR2, FOXD2, FOXE1, FOXF2, FOXG1, FOXM1, FRS3, FSTL1, FTH1, FUT8, FZD5, G3BP2, G6PD, GABARAP, GABBR1, GABRA3, GABRB3, GABRE, GABRG3,
GADD45A, GADD45GIP1, GAL3ST1, GALK1, GALNT11, GALNT7, GALR2, GALR3, GALT, GAS2, GASK1B, GATA2, GBP2, GCH1, GCNT2, GDAP1, GDE1, GDF10, GDF11, GDI1, GEM, GET1, GET3, GFOD1, GFOD2,
GFUS, GGA3, GGH, GHSR, GID4, GINS1, GINS4, GJA5, GKN1, GLI2, GLRX, GLRX2, GMNN, GNA13, GNB3, GNB5, GNL3, GNRHR, GP1BB, GPALPP1, GPATCH2, GPBP1L1, GPC4, GPNMB, GPR107,
GPR135, GPR17, GPR183, GPR22, GPR27, GPR39, GPR63, GPRC5A, GPX4, GRB14, GRB7, GREB1, GREB1L, GREM2, GRHL2, GRIK2, GRM8, GRTP1, GRWD1, GSDME, GSPT2, GSR, GSTA1, GSTP1, GSTT2,
GSTT2B, GTF2A2, GTF2IRD2, GTF2IRD2B, GTPBP4, GUF1, GUSB, GYS1, H1-3, H2BC10, H2BC18, H2BC4, H4C14, H4C15, HADH, HAGH, HAUS8, HDAC5, HECA, HECTD3, HEMK2, HERPUD1, HEXA, HEXB, HGD,
HIPK1, HIVEP3, HLA-DQB2, HMGB1, HMGN5, HMOX1, HNRNPM, HOXA9, HOXB1, HOXB7, HOXC4, HPS4, HROB, HSD11B1, HSD17B11, HSD17B14, HSD17B2, HSD3B1, HSF1, HSF2, HSF4, HSPA12A, HSPA1L, HSPA4, HSPB7,
HTRA1, HTT, IAPP, IBSP, ICAM5, ICE1, ICMT, ID1, IDH2, IDI1, IER5, IFI16, IFI44, IFIH1, IFITM3, IFNG, IFNGR2, IFRD1, IFRD2, IGF2R, IGFBP4, IGFLR1, IGHMBP2, IGSF3, IGSF6,
IKZF1, IL12A, IL13RA2, IL17RB, IL17RC, IL1R2, IL20RA, IL22RA1, IL3, IL33R, IL36RN, IL7R, IMP3, IMPG1, ING2, INHA, INKA2, INPP5A, INPP5B, INPP5D, INPP5J, INPP5K, INSL4, INSR, INTS7,
IPO13, IRGC, ISOC2, ITFG1, ITGA3, ITGAX, ITGB2, ITM2A, IVNS1ABP, JAM2, JARID2, JCAD, JOSD1, JUN, KANK2, KANSL3, KAT2B, KCNA5, KCND1, KCNF1, KCNH4, KCNN2, KCNQ2, KCTD14, KCTD9,
KDM4A, KDM5D, KDM7A, KEAP1, KHDC1, KHK, KIAA0232, KIF1B, KIF1C, KIF21B, KIF4A, KIFC3, KIR3DX1, KLHL21, KLHL24, KLRC1, KLRC2, KLRC4, KMT2C, KREMEN2, KRT18, KRT222, KRT32, KRT4, KRT8,
KRTAP5-3, KRTAP5-7, L1CAM, LACTB2, LAMA3, LAMP3, LBH, LCAT, LDB2, LETM1, LGALSL, LGMN, LHX6, LIAS, LIF, LIG1, LIG4, LILRA4, LIN28A, LMAN2L, LMCD1, LMNB1, LONP1, LPCAT1, LRFN3,
LRP1B, LRP4, LRPAP1, LRRC17, LRRC2, LRRC20, LRRC40, LRRC8D, LRRC8E, LSAMP, LSM1, LSM3, LTA4H, LUC7L, LY6D, LYZ, MADD, MAFG, MAGEA11, MAGEA9, MAGEA9B, MAGEC3, MAGIX, MAGT1, MANF,
MANSC1, MAP1LC3C, MAP2K4, MAP3K12, MAP4K3, MAPKAP1, MARCHF1, MARCHF3, MAST4, MAT2A, MAT2B, MATN3, MATR3, MB, MBIP, MCC, MCL1, MCM3, MCMBP, MCTP2, MCUB, MCUR1, MDH1, MDM2, MEAF6,
MED22, MED23, MED31, MED9, MEF2C, MEF2D, MEGF8, MEP1A, MESD, METRN, METTL16, METTL9, MFHAS1, MFSD12, MGP, MGST3, MIA3, MICU2, MINAR1, MIR22HG, MKNK1, MLNR, MLXIP, MMD, MME,
MMP10, MMP8, MNAT1, MNDA, MORC4, MPC1, MPC2, MPDU1, MPDZ, MPHOSPH8, MPI, MPV17, MREG, MRM1, MRPL18, MRPL22, MRPL58, MRPS15, MRPS16, MRPS18B, MRPS2, MRPS28, MRPS34, MSMO1, MT1HL1,
MT1M, MT1P3, MTARC2, MTCH2, MTCP1, MTERF1, MTERF4, MTHFS, MTREX, MTX1, MUC7, MVD, MXI1, MYBBP1A, MYBPC1, MYEF2, MYOG, MYT1L, NAA40, NAA50, NABP1, NACC2, NAE1, NAGK, NAP1L1,
NARS2, NAT1, NCAM2, NCAPG2, NCBP1, NDUFA1, NDUFA5, NDUFB1, NDUFB11, NDUFB4, NDUFB5, NDUFS7, NDUFS8, NEK9, NELFCD, NELFE, NET1, NFE2L2, NFKB1, NFKBIE, NIP7, NKX2-2, NKX2-5, NKX3-2, NLGN4X,
NMD3, NME5, NMRK1, NMRK2, NOC3L, NOP10, NOP2, NOX3, NPRL2, NPTN, NPTXR, NR0B2, NR2E1, NR4A3, NRBP1, NRDC, NRN1, NSF, NSL1, NSMAF, NT5DC2, NTNG1, NTSR1, NUBP2, NUCB2,
NUDC, NUFIP2, NUP153, NVL, NXPH4, NYX, OAZ1, OAZ2, ODAM, ODF2, OFD1, OR10H1, OR10H2, OR10H5, OR1A2, OR2F2, OR2J3, OR2S2, OR2W1, OSTF1, OSTM1, OTC, OTULINL, OXA1L, OXCT1,
OXSR1, P2RX2, P2RY6, PACC1, PACRG, PAF1, PAK1, PAK6, PANK3, PAPPA, PAQR4, PAQR6, PARK7, PARP11, PARP4, PARP6, PBLD, PBX3, PBXIP1, PCBP3, PCCA, PCCB, PCDHA11, PCDHA4, PCDHA6,
PCDHB8, PCLAF, PCNA, PCNT, PCOLCE2, PCOTH, PCSK1, PCYOX1, PDCL3, PDE11A, PDE12, PDGFB, PDGFRA, PDGFRL, PDHA2, PDHX, PDIA5, PDK1, PDK4, PDLIM1, PDSS2, PER3, PEX11A, PEX5L, PFDN5,
PFKFB3, PFKP, PFN2, PHF24, PHGDH, PHKA2, PHLDA2, PHLPP2, PIAS2, PIDD1, PIGA, PIK3CG, PIM2, PIP5K1C, PITPNC1, PKD2, PKIA, PKN1, PLAG1, PLCB2, PLCB4, PLCH2, PLEKHA1, PLGRKT, PLOD2,
PLPP1, PLS1, PLXNA2, PLXNA4, PLXNC1, PMAIP1, PMF1, PMP22, PMPCA, PNKP, PNMT, PNOC, PODNL1, PODXL, POFUT2, POGLUT2, POLA1, POLD4, POLE3, POLG, POLR2F, POLR2G, POLR2H, POLR3G, POM121L1P,
POMP, POP4, POTEF, POTEG, POTEJ, POU2F1, POU2F3, POU4F1, POU4F3, PPAT, PPIC, PPM1D, PPP1CC, PPP1R14B, PPP2R2A, PPP3R1, PPT1, PPTC7, PQBP1, PRDM13, PRICKLE3, PRKN, PRPS2, PRR14, PRR4,
PRR5L, PRR7, PRRG3, PRSS16, PRY, PRY2, PRYP3, PRYP4, PSAT1, PSMB7, PSMB8, PSMC1, PSMC4, PSMC6, PSMD5, PSMD7, PSME1, PSTPIP2, PTCD3, PTGS2, PTP4A1, PTPN1, PTPRJ, PTPRO, PTRH2,
PUS7, PVALB, QARS, QDPR, QPRT, RAB11FIP1, RAB23, RAB27A, RAB30, RAB32, RAB36, RAB3A, RAB3GAP1, RAB40B, RAB8A, RABGGTA, RABL3, RACGAP1, RAD51C, RAD51D, RAD54L, RAD54L2, RAE1, RAI14, RAMP2-AS1,
RAP1B, RAP2C, RAPGEF4, RARS2, RASAL2, RASGRF1, RASIP1, RASSF9, RBM12B, RBM19, RBM3, RBM41, RBMS2, RBMY1F, RBMY1HP, RCBTB1, RCBTB2, RCN2, RECQL, REEP3, RELB, REPIN1, RFX7, RGCC, RGS20,
RGS3, RIPK4, RMI1, RNASE1, RNASE6, RNASEH1, RNASET2, RNF111, RNF125, RNF144A, RNF187, RNF2, RNF24, RNF38, RNF6, ROGDI, ROM1, RORB, RORC, ROS1, RPA3, RPGRIP1, RPL28, RPL39, RPL6,
RPLP1, RPN1, RPRD2, RPS6KA6, RPS6KB2, RPS6KC1, RRAGC, RRAS2, RRP15, RRS1, RSAD2, RSRC2, RSRP1, RTCB, RTF1, RTL10, RTL8A, RUVBL1, RXFP3, RXRB, RYR3, S100A1, S100A2, S100A7, S100A7A,
S100P, SACM1L, SACS, SAFB, SALL1, SAMD14, SAXO6, SCAND2P, SCARA3, SCGB1D1, SCGB1D2, SCN2A, SCO2, SCP2, SDC3, SDHAF3, SDHB, SEC22A, SEC61A2, SEC61G, SECISBP2, SELENBP1, SEM1, SEPTIN7, SERPINB1,
SERPINB2, SERPINB5, SERPINH1, SERPINI2, SESN1, SETD5, SF3B2, SF3B3, SFMBT1, SFRP4, SH2B3, SH3BP1, SH3GL2, SHISAL1, SHOC2, SI, SIDT1, SIPA1, SIRAL2, SIRT4, SIX1, SIX5, SKIL, SLAMF1, SLBP,
SLC10A3, SLC13A4, SLC16A4, SLC17A5, SLC17A6, SLC19A2, SLC1A6, SLC22A13, SLC22A8, SLC25A23, SLC25A28, SLC25A44, SLC26A4, SLC27A6, SLC28A1, SLC2A4RG, SLC2A6, SLC30A10, SLC34A2, SLC35C1, SLC35D2, SLC35F5, SLC38A10, SLC38A6, SLC39A6,
SLC3A2, SLC5A3, SLC67A2, SLC6A14, SLC6A16, SLC6A9, SLC7A11, SLC9D1, SLCO1B1, SLFN12, SMAD6, SMAD7, SMARCE1, SMC4, SMG6, SMN1, SMN2, SMNDC1, SMPD3, SMPDL3A, SMS, SMYD2, SNAI1, SNAP91, SNAPC5,
SND1, SNORA70, SNRNP70, SNRPC, SNRPD1, SNRPN, SNURF, SNX2, SORCS3, SOWAHC, SOX3, SOX5, SP4, SPAG1, SPATA6, SPC25, SPECC1L, SPOUT1, SPRR1A, SPRY1, SPRY2, SREK1IP1, SRF, SRGN, SRP14,
SRP9, SRP9P1, SRPRA, SRPX, SRRM2, SRSF6, SSH1, SSH2, SSX7, ST18, ST8SIA2, STAG1, STARD5, STARD7, STAT6, STIL, STK16, STK26, STOML2, STON1-GTF2A1L, STUB1, STX12, STX1A, STXBP3, SUCO,
SUGCT, SULT1B1, SUN1, SUPT3H, SUPT5H, SUSD5, SV2B, SYNCRIP, SYNE1, SYNE2, TAC3, TADA3, TAF4B, TAF9, TAF9B, TAFAZZIN, TAGLN, TAGLN3, TARBP2, TAS2R10, TAS2R13, TAS2R9, TASOR2, TASP1, TAX1BP3,
TBC1D13, TBC1D2B, TBCCD1, TCEAL1, TCEAL9, TCF12, TCN1, TCTA, TCTN2, TDRD7, TEAD3, TERF2, TESK1, TET3, TEX2, TEX30, TFB2M, TFEB, TFPT, TGFB1I1, TGFBI, TGM1, THAP10, THAP3, THOC7,
TIA1, TIGAR, TIMCC, TIMM10, TIMP1, TINF2, TIPARP, TIPRL, TK1, TKFC, TLE4, TLR1, TLX1, TLX3, TM9SF3, TMC7, TMCC2, TMED5, TMEM131L, TMEM132A, TMEM156, TMEM165, TMEM168, TMEM187, TMEM208,
TMEM230, TMEM248, TMEM41B, TMEM50A, TMEM50B, TMEM62, TMEM74B, TMPRSS11E, TMPRSS6, TMSB15A, TMX4, TNFAIP3, TNFRSF11A, TNFSF15, TNFSF9, TNKS, TNP2, TNS2, TNS4, TOM1L2, TOP1, TOP2B, TOR1B, TOR4A, TOX,
TP53I3, TP53TG5, TPD52L2, TPM3, TPO, TPPP, TPRKB, TRAF1, TRAF3, TRAFD1, TRAM1, TRAM2, TRANK1, TRAPPC13, TRAPPC3, TRAPPC6A, TRIB1, TRIB3, TRIM13, TRIM17, TRIM22, TRIM36, TRIM44, TRIM58, TRIM6,
TRIM6-TRIM34, TRIM65, TRIM68, TRIOBP, TRIP6, TRMT11, TRMT2A, TRMT2B, TRPC4, TRPC7, TRPM1, TRPS1, TRPV6, TSC22D2, TSEN34, TSFM, TSGA10, TSHB, TSKU, TSLIG3A, TSPAN12, TSPAN13, TSPAN3, TTI2, TUBD1,
TUBGCP4, TULP2, TUSC3, TXK, TXLNA, TXNRD1, TYMS, UBB, UBE2E1, UBE2K, UBE2V2, UBE3C, UBL3, UBQLN3, UFC1, UFSP2, UGDH, UGT2A1, UNC13A, UNC93B1, UPF3B, UQCRC2, URB2, USB1, USP14,
USP18, USP20, USP3, USP32P1, USP6, UXT, VAMP7, VANGL1, VANGL2, VAV1, VCP, VEGFD, VIM, VIPAS39, VNN2, VPREB1, VPS13C, VPS33A, VPS54, VTN, WARS1, WASF2, WASHC3, WASHC4, WDHD1,
WDR25, WDR4, WDR83OS, WDR91, WFDC6, WHAMMP3, WLS, WRAP73, XDH, XK, XRCC2, XRCC5, YAP1, YIF1A, YIPF5, YOD1, ZBED1, ZBTB18, ZBTB20, ZBTB25, ZBTB38, ZC3H4, ZCCHC8, ZDHHC7, ZFPM2,
ZFY, ZKSCAN3, ZKSCAN7, ZMAT4, ZNF133, ZNF136, ZNF140, ZNF141, ZNF195, ZNF207, ZNF23, ZNF324B, ZNF35, ZNF423, ZNF468, ZNF480, ZNF548, ZNF549, ZNF551, ZNF556, ZNF573, ZNF584, ZNF652, ZNF672, ZNF696,
ZNF81, ZNF839, ZNF84, ZNF85, ZNF862, ZNHIT1, ZNHIT2, ZSCAN16, ZWINT
